Organism: Homo sapiens
Source: DisGeNET, all sources
Class: Disease or Syndrome

Score 0.3 or more (2):
- L1CAM (L1 cell adhesion molecule)
- PLAT (plasminogen activator, tissue type)

Score 0.1 to 0.3 (59):
GRN, ACTB, ACTG1, STS, ARVCF, ATP1A2, ATRX, CACNA1A, COL1A1, COL1A2, COMT, COX7B, FGFR1, GP1BB, GRIN2A, HCCS, CFH, CFHR1, KCNQ2, KCNQ3, KRAS, MAPT, MECP2, OCRL, PLEC,
PSEN1, RREB1, SCN1A, SCN2A, SCN8A, SMARCA2, TBX1, TCF4, TCOF1, HIRA, UBTF, UFD1, VCP, SQSTM1, ADAMTS2, POLR1C, SEC24C, RAI1, CFHR3, CHMP2B, NSDHL, POLR1D, TREM2, NDUFB11, TMEM106B,
ALG1, EHMT1, L2HGDH, PRRT2, AMER1, CKAP2L, FLCN, C9orf72, JMJD1C

Score below 0.1, mostly text-mined (2):
TARDBP, IARS2

Disease: Dysphasia
UMLS: C0973461
